Phenotype: protein/peptide distribution: abnormal (dimethyl diselenide)
Species: Saccharomyces cerevisiae S288C
Database: Saccharomyces Genome Database phenotype annotations
Parent terms: is a protein/peptide distribution: abnormal

Genes whose perturbation gives this phenotype (1):
- CYS3 (cystathionine gamma-lyase CYS3): null, classical genetics, cysteine (100μM), decrease in aggregate formation in the dimethyl diselenide treated null mutant relative to wt; Hsp10 PMID:33668124
